Organism: Homo sapiens
Source: Enrichr library Rummagene signatures
Set type: gene sets mined from supplementary tables of open-access papers
Resource: https://rummagene.com/

Labelled up (32):
ANLN, ASPM, BUB1, CCNA2, CDK1, CENPF, CENPI, CEP85, CIT, DLGAP5, DTL, H3C13, H3C14, H3C15, JPT1, MCM4, MELK, MKI67, NCAPG, NUSAP1, PBK, PCNT, PRC1, PRR11, RRM2,
SPAG5, STMN1, TOP2A, TPX2, UBE2C, UBE2T, ZNHIT3

Gene set: PMC5683385-12885 2017 3729 MOESM2 ESM.xlsx-Supp Table 3-Supp Table 3 Overlaps With 30 Genes Up-Expressed In MSKCC Metastases
Study: PMC5683385
